# embryonic heart tube development

Organism: Homo sapiens
Source: Gene Ontology annotations
Aspect: biological process
Evidence codes: IEA electronic annotation; IMP mutant phenotype; ISS sequence or structural similarity

The process whose specific outcome is the progression of the embryonic heart tube over time, from its formation to the mature structure. The heart tube forms as the heart rudiment from the heart field.

Genes annotated directly (3):
- NDRG4 (NDRG family member 4): acts upstream of or within, ISS
- NKX2-5 (NK2 homeobox 5): involved in, ISS PMID:8900537
- NKX2-6 (NK2 homeobox 6): involved in, IMP PMID:15649947; ISS; IEA

Genes annotated directly: involved in, ISS (6):
TBX2, SOX17, IFT122, HAND1, SOX18, APELA

Genes annotated directly: involved in, IEA (6):
- CHRD (chordin)
- CDC42 (cell division cycle 42)
- PLXNA4 (plexin A4)
- EDN1 (endothelin 1)
- EDNRA (endothelin receptor type A)
- ECE1 (endothelin converting enzyme 1)

Further genes annotated to more specific terms (41):
- APLNR (apelin receptor)
- STIL (STIL centriolar assembly protein)
- NOTCH2 (notch receptor 2)
- TBX20 (T-box transcription factor 20)
- MEF2C (myocyte enhancer factor 2C)
- DNAAF19 (dynein axonemal assembly factor 19)
- IHH (Indian hedgehog signaling molecule)
- FOXH1 (forkhead box H1)
- BBS7 (Bardet-Biedl syndrome 7)
- CITED2 (Cbp/p300 interacting transactivator with ED-rich tail 2)
- CCDC39 (coiled-coil domain 39 molecular ruler complex subunit)
- RYR2 (ryanodine receptor 2)
- NPHP3 (nephrocystin 3)
- TGFBR2 (transforming growth factor beta receptor 2)
- VANGL2 (VANGL planar cell polarity protein 2)
- SRF (serum response factor)
- SMO (smoothened, frizzled class receptor)
- GATA4 (GATA binding protein 4)
- BBS5 (Bardet-Biedl syndrome 5)
- FOXN4 (forkhead box N4)
- ACVR1 (activin A receptor type 1)
- MICAL2 (microtubule associated monooxygenase, calponin and LIM domain containing 2)
- ENG (endoglin)
- NOTCH1 (notch receptor 1)
- ZIC3 (Zic family zinc finger 3)
- SHH (sonic hedgehog signaling molecule)
- SETDB2 (SET domain bifurcated histone lysine methyltransferase 2)
- MEGF8 (multiple EGF like domains 8)
- PKD2 (polycystin 2, transient receptor potential cation channel)
- ASB2 (ankyrin repeat and SOCS box containing 2)
- BBS4 (Bardet-Biedl syndrome 4)
- DVL1 (dishevelled segment polarity protein 1)
- CCDC40 (coiled-coil domain 40 molecular ruler complex subunit)
- PITX2 (paired like homeodomain 2)
- FOLR1 (folate receptor alpha)
- DVL2 (dishevelled segment polarity protein 2)
- DLL1 (delta like canonical Notch ligand 1)
- MKKS (MKKS centrosomal shuttling protein)
- DNAAF1 (dynein axonemal assembly factor 1)
- MESP1 (mesoderm posterior bHLH transcription factor 1)
- HES1 (hes family bHLH transcription factor 1)

Identifier: GO:0035050
Parent terms: is a tube development; is a epithelium development; part of heart development; part of embryonic organ development
Child terms with annotated genes: embryonic heart tube morphogenesis (45); embryonic heart tube elongation (1); embryonic heart tube left/right pattern formation (4)
